Organism: Homo sapiens
Source: Human Phenotype Ontology gene annotations

Genes with this phenotype in their diseases (1):
- NF1 (neurofibromin 1): Neurofibromatosis type 1 due to NF1 mutation or intragenic deletion (ORPHA:363700, frequent)

Phenotype: Subcutaneous neurofibroma
A neurofibroma (benign peripheral nerve sheath tumor) localized in the subcutis (subcutaneous region).
Identifier: HP:0100698
Parent terms: is a Neurofibroma by anatomical location
